Gene set: CNOT3
Species: Homo sapiens
Database: Enrichr library Transcription Factor PPIs
Set type: proteins that physically interact with the named protein or belong to its complex

Genes (28):
- BTG3 (BTG anti-proliferation factor 3)
- CAND1 (cullin associated and neddylation dissociated 1)
- CAND2 (cullin associated and neddylation dissociated 2 (putative))
- CAPZA2 (capping actin protein of muscle Z-line subunit alpha 2)
- CIRBP (cold inducible RNA binding protein)
- CNOT1 (CCR4-NOT transcription complex subunit 1)
- CNOT10 (CCR4-NOT transcription complex subunit 10)
- CNOT11 (CCR4-NOT transcription complex subunit 11)
- CNOT12 (CCR4-NOT transcription complex subunit 12)
- CNOT2 (CCR4-NOT transcription complex subunit 2)
- CNOT6 (CCR4-NOT transcription complex subunit 6)
- CNOT6L (CCR4-NOT transcription complex subunit 6 like)
- CNOT7 (CCR4-NOT transcription complex subunit 7)
- CNOT8 (CCR4-NOT transcription complex subunit 8)
- CNOT9 (CCR4-NOT transcription complex subunit 9)
- CREBBP (CREB binding lysine acetyltransferase)
- DCP1A (decapping mRNA 1A)
- FHL2 (four and a half LIM domains 2)
- FOXP3 (forkhead box P3)
- ID3 (inhibitor of DNA binding 3)
- MAPK14 (mitogen-activated protein kinase 14)
- NANOS2 (nanos C2HC-type zinc finger 2)
- OBI1 (ORC ubiquitin ligase 1)
- RAVER1 (ribonucleoprotein, PTB binding 1)
- SRRM1 (serine and arginine repetitive matrix 1)
- TNRC6C (trinucleotide repeat containing adaptor 6C)
- TOB2 (transducer of ERBB2, 2)
- UBC (ubiquitin C)
